cholesterol homeostasis
Danio rerio, ZFIN single-gene phenotypes, by affected structure or process

Any process involved in the maintenance of an internal steady state of cholesterol within an organism or cell.

Identifier: GO:0042632
Parent terms: is a sterol homeostasis
Aspect: biological process

Genes whose perturbation gives this phenotype (3):
- trappc11 (trafficking protein particle complex subunit 11): (disrupted) trappc11<hi1532bTg/hi1532bTg>; mss11Tg ZDB-PUB-160226-3
- amfra (autocrine motility factor receptor a): (disrupted) amfra<re31/re31> ZDB-PUB-230430-37
- ldlra (low density lipoprotein receptor a): (process quality) WT + MO1-ldlra ZDB-PUB-140910-2
